Organism: Drosophila melanogaster
Source: FlyEnrichr library GO Biological Process GeneRIF Predicted zscore
Set type: genes predicted for the term from their co-expression with genes already linked to it

Genes (22):
- elg1 (enhanced level of genomic instability 1)
- Nup154 (Nucleoporin 154kD)
- dup (double parked)
- Marcal1 (Marcal1)
- CoRest (CoRest)
- woc (without children)
- Mgtor (Megator)
- polybromo (polybromo)
- asl (asterless)
- rig (rigor mortis)
- nito (spenito)
- feo (fascetto)
- Rox8 (Rox8)
- Sas-4 (Spindle assembly abnormal 4)
- Cenp-C (Centromeric protein-C)
- mud (mushroom body defect)
- Bap170 (Brahma associated protein 170kD)
- Nup358 (Nucleoporin 358kD)
- Klp67A (Kinesin-like protein at 67A)
- Blm (Bloom syndrome helicase)
- mu2 (mutator 2)
- BubR1 (Bub1-related kinase)

Gene set: regulation of mitotic spindle organization (GO:0060236)
